microRNA set: Chromosome UScaf2048
Species: Sus scrofa
Database: miEAA, miRBase Chromosomes precursor

microRNAs (2):
- ssc-mir-16-2
- ssc-mir-15a
